Organism: Homo sapiens
Source: Enrichr library Rummagene transcription factors
Set type: gene sets mined from supplementary tables of open-access papers
Resource: https://rummagene.com/

Genes (43):
APEX1, CBFB, CBX3, CDCA2, CEBPA, CEBPB, CEBPG, CHD4, DEK, DPF2, EP300, ERG, FLI1, GTF2I, H1-3, H1-5, H2AJ, HMGB1, HMGB2, HNRNPD, IKZF1, MNDA, NUMA1, PABPC1, PABPC3,
PARP1, PDS5A, POGZ, PYHIN1, RBBP4, RCOR3, RGS10, SMARCC1, SMARCD2, SMARCE1, SMC3, SUMO2, TAL1, TKT, TLE3, TRIM24, TRPS1, UHRF1

Gene set: PMC8550965-41375 2021 1235 MOESM2 ESM.xlsx-MOLM1 CEBPA-Gene Names CEBPA
Study: PMC8550965
